# arcuate nucleus of the hypothalamus, left

Organism: Homo sapiens
Source: Harmonizome dataset Allen Brain Atlas Adult Human Brain Tissue Gene Expression Profiles
Set type: tissue
Association: gene-tissue associations by differential expression of gene across tissues
Measurement: gene expression by microarray

High expression (1641):
MAGEH1 TMUB1 MRPL17 MRPS26 TRIM27 CRELD2 TMEM222 SDHAF2 TLE6 PEX39 DGUOK LSM10 SPINT2 MOV10 CYB5D2 THEM6 MRPL40 SLC25A14 METTL5 GHDC ERG28 SNRPD2P1 HAX1 LMAN2L PSMB1
TPST1 TXNDC12 PCSK1N EXOC3-AS1 PEMT ZDHHC4 FAM47E CIAO2B NDN RNASEK YDJC TSG101 LOC100272217 SLC35B1 SF3B5 KLHL35 MRPL57 EMC7 GNB2 MEA1 KCNK17 B3GNT1 SNRPF MAGED1 TMEM9
MORN4 DDX25 TMED1 TOMM6 SDF2 SNF8 TSEN34 CFAP20 TVP23A SHFL MBIP TMEM54 TMEM17 ZNF207 WDR83OS GTF2B SIVA1 PHF13 MAGED4B HSD17B10 HRAS ERMAP FAM90A1 HDHD3 MTHFS
C1orf50 SNU13 RPP21 IGSF1 ZNF627 DDOST TMEM42 SELENOT TRAPPC4 COMMD1 RPAIN PELO PCBD1 HENMT1 EIF6 UQCC2 TMED3 PEX19 TRMT112P6 CCNQ TRO CSTF1 HACD1 SARNP SHC2
SPCS1 PSMB2 UBE2S SWI5 BUD23 DIRAS3 PNPLA4 SST ZNF10 EXOSC7 SPIN2B RANGRF KLLN MDK ZBED11 HTRA2 COPS6 THYN1 RAE1 PLSCR1 NOP10 IRF9 CCR10 KLHDC8B MSANTD1
ORMDL1 CSTF3 PDCD2L C22orf42 TUSC3 FBXO6 FLJ40288 SNRPD1 RTL8A SEC13 EEF1AKMT1 ZCCHC18 GADD45GIP1 KTI12 MAGED2 PDLIM7 CALY DHX36 RPS2P32 IFI6 MSMP RPL39L CDK4 DDX21 TRAPPC2L
LOC729859 DCTD MIF WNT4 CITED4 SNRPA DHRS12 HINT2 SRA1 MYL7 ATOX1 CCT5 RARS1 BEX2 SLC35G2 NUPR2 EIF4EBP1 MANBAL PLP2 GAA PMVK B3GALNT1 ISG20 POP5 ABHD14A
USP51 NKX2-8 SNHG11 RNGTT BRI3 RADX TAF10 SNHG15 LIN7B ZCCHC12 TRMT112 COPRS MSRB2 COPZ1 RPA2 SURF1 ECEL1 THNSL2 FAM86B3P EIF3I LCMT2 SNRPD2 SCGB3A1 FAIM2 VMO1
SLBP FGFBP3 UBL5 RD3 GET1 SBDSP1 XRCC6 ATIC C11orf71 SLC61A1 FAM120AOS GHRH SPG21 GSTA5 FUCA1 BET1L RCC1L SMIM15 DPP7 SELENOM TMEM219 CALCR VGF CNPY2 ATRAID
GSTA2 RNF7 GSTA1 SFTPD TBX19 LUM ZNF185 LMAN2 INO80C LAIR2 FNDC10 TMEM106C MARVELD1 LOC729973 PGR TXNRD3 CD27 HSPB9 UNC119 MRPL32 UQCC6 MBNL3 MC3R NAGS LKAAEAR1
DPH5 MIA KRT10-AS1 PDCD4-AS1 EMG1 TOR3A METAP2 CD200 CHID1 ERGIC3 RUBCNL APEH SLC22A17 RBBP8 ORC3 PLD3 CENPBD1P BAIAP3 AIFM2 RRAGA SLC25A21 ISYNA1 TIMP1 ARIH2OS ZNF331
RBP4 AKR7A2 VILL URB1-DT TMEM186 RTP4 MAGEL2 PAM16 KIF22 BUD31 UFC1 BTF3L4 HMGN4 EIF4E AKR7A3 ACTA1 ATG9B DNAJC25-GNG10 BAALC-AS2 WDR6 NIT1 FAM114A2 PHF19 WBP1 RAD17
AKR7L PFDN5 JMJD1C-AS1 GLT8D1 NANOS1 DPCD ASH2L ASMTL MIR7-3HG GSTO2 MMAB CPLANE2 CLBA1 CYP4X1 NXF5 LSM7 KISS1 GHR DMRTC1 PIGY FDXACB1 RABIF LAMTOR2 TXNL4B PSMA5
EIF3J-DT TCEAL6 NDUFA11 TMEM91 GLRX5 MRPS23 VWA5A BET1 CTHRC1 ZPR1 MPV17 SMAD5-AS1 DHRS2 STIP1 EIPR1 DDAH2 SSBP1 SCFD1 COPE CSTPP1 OXSM ABHD10 PLPP5 AHCY HEXB
MYDGF SMIM29 C19orf73 SMCO4 TRAPPC2B SHISAL2A FAM174A UBE2MP1 CCNDBP1 RNF139 TMEM208 TMEM114 DLL3 GPR143 PMF1 UBC HMGN2P46 MKS1 NPB RAX PTPMT1 TMEM216 MLX PTOV1 C14orf119
SNRPD3 SLC27A5 CSTB NR5A2 CHPF2 RBX1 B4GALT7 TMEM39B LOC100289361 PTGER1 FAM90A12 EID2B POMC NME4 RTL8C AGRP MAP1LC3A PSMB6 ANKRD54 ARG2 TIMM8B TBX3 C12orf57 SCT NUDT7
PTRHD1 LRRC42 ATP5IF1 ECI2 CAPNS1 COL22A1 ALG5 SERHL IFT27 USP18 UQCC5 SCAND1 NTAQ1 AGBL5 SELENOF RWDD4 POLR1C RHBDD2 ABCF3 OGFOD2 NEURL2 TMCO1 PHB1 LOC100129492 RXYLT1
PTS EAPP SLC7A3 HADH FBP1 CD2BP2 AGPAT2 ADM5 PHF1 ELMOD2 CHCHD5 BPHL ENDOV GALNT16 BCL7C YAE1 GABRG3 RAD1 LOC148430 FAAP20 CHST7 PSMG4 HTRA3 ELAC1 COPS8
UBXN8 SETD4 CTSL3P SSR4 DDIT3 NGB CTXN2 SKIC8 MOSPD3 LOC100289143 FAM24B CYP4Z1 NOP16 RPS26 TEX264 SOCS3 COL7A1 CSN1S1 E2F6 SOWAHC RTCB UCP2 TIMM17B GOLT1A BTF3P11
SPRY1 GSTA3 ROMO1 DNPH1 NINJ1 SLC25A17 IL13RA2 JAGN1 LY6H HTATSF1 CIAO2A TMEM138 CYP2U1 HYI TUBBP6 PSMG1 COMMD9 POLR2L HAT1 CUL4B MLLT1 MRPL54 L3MBTL3 MRFAP1L1 NAA11
ITGA3 SAMD15 ILF2 CYSLTR2 SIL1 PEX11B MRPL27 SPACA9 CCT3 TMEM248 SIX6 SEM1 UNG POLR2J4 EIF4A1P6 NDUFA13 MRPS6 CTSL ADH5 TRAPPC12 SF3B6 NXF2 MFAP4 INSL5 PRMT1
LIN37 RRP36 DOLK EPCAM COG7 GPKOW PEX11A PACRG VPS33A UNC119B ZNF597 SPMIP8 LRRC36 TMEM80 RBP1 NAA38 HMGN2 GSTP1 RPLP0 TMEM101 SRSF9 LOC124685 FLJ16124 GABRE LOC100049716
LOC728392 EXOSC1 TYW3 B9D2 PAXX LOC728819 RAB24 TMEM59L AKIP1 GABARAP CATSPER3 TTC38 BYSL CPNE2 TBC1D14 RAD51D WDR54 RARRES1 CFAP410 SRM RPSAP9 SUPT6H TTC22 TFPI2 NT5C
MRPL20 PRMT6 EPRS1 ARHGAP36 RCN3 AEN RPP40 ATP7A EMC8 TRAPPC3 LOC100132147 BOD1 ZC3HC1 COPS4 IGSF22 ARF4 BACC1 ELP2 DHRS7B SCARF2 PEX12 ZNF2 PPP1R15A IFT22 NAGK
WDR12 ISCA2 ASH1L-AS1 MESD NFU1 TTC9C APEX1 LOC644662 BOLA1 INTS14 FKBP11 DRG2 LTBP4 SGSH CSKMT CIB1 RTP5 TLCD3A RPP38 FST TBPL1 IFT46 AKAP14 OTP TIGD1
LAMTOR5 MMGT1 CRADD ZNHIT3 SCRN2 FBXW8 UBE2L6 RNF25 C22orf23 LOC100132831 CHUK MTRFR WASHC3 CENPS PRMT2 HIF1AN HERC5 UBE3D PIGB ASL HMGCL CCS BTG3 C1GALT1C1 CFAP68
SAP18 NSG1 TMBIM4 THBS3 CITED1 CD151 DHX58 CRYL1 LSM1 THAP4 DHRS4L1 MED10 GAL PSMC1 POFUT2 MAPK1IP1L TCEA3 GALNS HEXA B3GAT3 DGCR6L TRIM25 DNAH14 RCN2 MLNR
ABCB6 TIMM10B ABCD1 GPX1P1 LINC00689 DEUP1 MRPL22 GRN SEC11A LAMTOR1 RPL35 TCEAL9 HSD17B8 SRPRB PDGFRL NEDD4 GSAP GNAS ACTL10 SAYSD1 TFG LOC649330 ACAT1 SHISA5 RNF216
COMMD4 TM9SF1 SNAPIN NR0B1 DZANK1 SMIM20 KLHDC9 SLC7A4 FAM182A IRAG1-AS1 SPIN2A RPA3 PSD4 EMC1 LOC375196 BARD1 MYL6B TAF6L SUV39H1 PIWIL2 TRDN DHRS1 DLK1 HBZ CNPY3
OSTC IMPACT COPB2 FADD MRPL23 GABRQ SMG8 H4C16 THG1L RSPH9 TCTN1 LCMT1 MRPL10 ZMYND12 PROS1 OSCP1 PRDX1 POT1 TMEM238 STT3A FNDC3B BCAS2 NRDC GPX7 AK8
FAM50B ZNF20 LOC100131532 ASB1 ODC1 YIPF1 RBM45 ATXN3 TMEM31 VGLL3 SAMD13 KDELR1 TYW1 ERH MST1 ZCCHC3 CIMIP2C COQ7 DHDH TMEM107 MRPL34 ARMC6 TMEM74B IFT43 KRTCAP2
GHSR LRRC24 TEX26 ENOX2 NUDT9 PLK3 ILF3-DT CLEC4A GPX1 NDUFC1 CDIPTOSP CKLF MRPL44 TIPIN PEG10 TXNDC9 B9D1 MYCBP PSMD9 DNAJC19 MAGEB2 ATP6V0B TMCO4 PIERCE1 GPN2
RBIS EIF4A1 HYAL2 BLCAP BOD1L2 WNT5B CFAP90 SLC25A20 FZD5 CFD GLB1L PRELP ISL1 DNAAF4 JKAMP MICOS13 CMTM1 DNAI7 HSBP1 C9orf50 LYRM1 PDLIM4 RPSAP52 TRMT10C UTP11
NECAP1 YTHDF2 ZSWIM7 FAM86B1 WDR59 LOC100287525 OARD1 CETN2 PUDP DAP3 ZNF775 RPL36 QPCT SYTL4 TP53I13 LSM5 TMEM147 NUP37 NAA35 USP30 MFAP1 EXOSC4 TSN TCEAL5 PSMB4
MAGEE2 TMEM263 NPRL2 BORCS7 SNHG20 IFIT1 TP53BP1 MORN2 ARMCX6 FBXO21 CFAP184 CUTA DERL2 IFT38 EIF3IP1 DYNC2I2 SPATA33 DNTTIP1 HIKESHI ECE2 CENPV PIN4 EFEMP2 C17orf67 CREB3
RNF167 PSMA2 UBXN11 CLNS1A CFAP251 KCTD10 HEBP1 FANK1 NPHP1 AVPR1A COMMD6 TTC27 C16orf82 LOH12CR2 DNALI1 SSU72 PSMB5 BSCL2 RPL28 MED20 BTN3A3 VMA12 DNAJC3-DT NSUN7 MPHOSPH6
SLC25A39 GDI2 AR ARPC1A DKK1 PBXIP1 SRI YIPF3 TEX9 SNX11 ASIP MTX2 UMPS NEBL-AS1 ZNF540 ALB IQCK GRP HLA-L SLC39A12-AS1 UBAP1L PABPC1L ZSCAN1 UBE2N GNAI2
C11orf16 LRP2BP TSPAN19 NOL3 NUP62CL RAB11FIP1 NCSTN PABIR3 ZMYND10 CYP2D6 SDF2L1 TTLL1 CDR2 DTD1 PIM2 PYGL COX16 TP53TG3 PTP4A3 GLRA2 ACOX2 MARCHF1 TMIE OAZ3 CRABP2
TMEM258 DIS3L CD63 C6orf52 PRXL2C FUBP1 COQ2 TMEM234 MRPL51 NT5C3A SRBD1 RAB38 PSME2 TOMM5 ERCC1 PLIN2 RIOK2 CNIH4 PBX4 FNDC9 DAD1 NUDT11 SPA17 DNAJB6 BRD8
KLHL12 DNAJA1 EID1 LOC388955 PSENEN DMKN MBOAT7 SPAG6 PWP1 ZNF691 ASPG ZC2HC1C MORN5 DHRS3 METTL23 NSMCE3 NUDT2 NUDT18 ACO1 HNRNPC CCDC28A MANF SLC35A2 RMI1 PLRG1
SNAPC5 CTH FUCA2 ZNF414 PRDX4 DRC12 CIBAR2 VKORC1 LNP1 MTMR11 CFAP61 C22orf39 LINC00937 ALKBH2 PLTP GABRB1 PSMB8 IL13RA1 PCDH17 SERPING1 RHOC SEC61G ENKD1 HACD4 RSPH1
PRDM12 SIX3 CYB561 MGMT FBXO15 LINC00847 CXXC4 CSNK2B RAB34 AKR1A1 MYOZ1 ECRG4 SAXO4 COL6A2 KCNA5 ODAD2 GPX3 PIGQ DRC1 CD14 ARL2 FXYD5 CFAP161 NFIL3 NDUFS8
TMEM255B PROC GPC3 CCDC187 DDT MRPL36 TRMO PGM1 SPICE1 SUMF1 ARFGAP3 LORICRIN YIPF5 SPPL3 PUS3 RRN3 ING2 DRC3 DNAI4 CD163 CCDC181 SEZ6L2 FAM169A DNASE1L1 SUSD1
KIF9 NQO1 PSMD10 CYP4Z2P C2orf76 HPGD NENF CCDC32 RSPH4A BATF3 RER1 METTL6 DHRSX UBE2D2 UBXN10 SCAPER TENT5A TSPAN6 LINC00926 SPINK9 STRAP ARL9 BRK1 LEPR ANG
C2orf81 LOC200726 AIG1 RPSAP15 CYB561D2 UQCC1 CIMAP3 THBS4 NEK11 TRAM1L1 GTF3C6 AP4M1 PAM DLEC1 PITHD1 PIGX RAB36 NAXE PARVB ERMARD CATSPERE PAPOLG KPNA2 SLC26A11 E2F5
CENPVL1 LOC100131482 SLC25A24 WDR77 SHKBP1 CALHM6 CFAP91 OCIAD2 C17orf107 UQCC3 AIRE MTM1 ZNF75D EFHC2 PIGK SAXO6 PPP1R42 DYNC2H1 RGS22 GPR174 TRAPPC13 RNF32-DT ODAM SLC25A1 EFCC1
TTC8 SAPCD1 ADAMTS7 TMEM150A ZNF561 DHRS4 PIH1D2 ATP6V0E1 FLJ45248 KRTAP12-1 MAPKAPK5-AS1 CD48 TEKT2 GOLM1 SCAMP1-AS1 ODAD4 ANTKMT UTS2 PGD CFAP300 NAA10 GPX4 STAT5A ZBTB11-AS1 SNX4
DEMA1 DRC10 LARGE2 RIIAD1 ROR2 RIBC1 ELOF1 NECTIN2 SYS1 LOC344382 IL6 TMEM130 ZNF613 PPP2R3C ZC3HAV1 RPF1 MRPL13 ACP6 CCDC86 CCDC8 MST1P2 LRCH2 ANKHD1-EIF4EBP3 ZMYM3 LOC145783
FOXD2 DGCR6 SPATA4 MLYCD DOK5 CFAP70 MRPL18 UBE2T NIP7 OSCAR MEIG1 ALG8 ADPRS SRP19 TMEM237 PIGF MTARC1 TCTN2 CHMP1B RPS27L CASD1 TNFRSF10C NUDT17 AK7 MPHOSPH10
ADISSP TSTD1 DYNLRB2 CHCHD1 UFD1 UBE2Q1 GOSR2 FABP5P3 NIPSNAP3B SLIT2 C19orf53 DLX2 GADD45G SDHAF3 USP39 GANAB MYH7 NFYC TUBB CDK7 BBS9 DARS1 DTX1 GFPT1 OAZ2
ZBED10P FAM133A NAAA RGPD8 MDP1 FAM229B LOC728485 SFRP2 ASCC1 CFAP36 NHLH1 SCAMP4 STX18 BTN3A2 ZNF45 LRIF1 PINLYP NPM1P39 ATP6V0D1 ITGB7 CHST9 SPRYD4 MESP1 PRMT9 COMMD8
HDC ABI3BP ZSCAN18 TXNDC5 IFT25 HAND1 CMSS1 RPS28 AP3B1 DRC2 SYNGR3 DKC1 SIMC1 RBKS DYNLT1 SLIRP POLR3GL FGF14-AS2 TCTN3 EIF2B2 CDO1 LRRC23 MRPL53 TSPAN33 CCDC102A
CBX4 TMEM115 PSMB3 KXD1 MYL12B NOP56 LRRC26 TCTA TAF1A ALG9 ATP10D SPAG16 MYOZ2 ERAP2 LAMTOR4 CCDC24 AKIRIN1 ERLEC1 LOC732272 KCNJ5 DRAM1 COA3 PARP12 MAGEF1 FICD
ESD CCDC74B MCTP2 FAH FCGBP SOX3 SIN3A ACADS MX2 WNK3 ELAPOR1 IFTAP CHRNB1 ATP13A1 SLC16A8 TMEM252 TMEM184A MTCH1 PWWP3B ILK RPSA RDH10 ARHGAP18 CFAP298 OR6C2
CCDC30 CNOT7 CRAT USP27X CHST14 SELENOK GOLPH3L UAP1 CD36 PCOLCE2 FBXL13 TUBB1 GPS2 PEX7 ZAP70 ARL6IP4 LRRC9 DNAAF1 RENBP LINC00339 ABHD15 GDF1 KCNE3 GABARAPL2 TMEM220
BUB3 ALDH9A1 MRPS14 IL23A POLR2K HMGB2 FAM25A XBP1 WDR73 ATP5MF WDR3 SLC17A5 DNAH5 POLL NPNT RPA1 CTAGE11P CLIC1 NPY2R MYBPC2 CD320 CCDC191 CCDC74A POR LGALS7B
SPR RSPH14 DYRK4 RTRAF TGFB1 TCEAL3 CMC1 PSMB10 MRPL38 ACCS CXCL2 SIDT2 TSNAXIP1 TMEM205 HMGCLL1 SLC2A4RG FBXW9 ZNF735 IKBIP IFIT3 WIF1 HLA-F HIGD2A NBAS DERL3
NELFE PLOD2 FLVCR1-DT PARD3 OPRK1 PMCH STAT1 HLA-B SLC22A4 CDK2AP2 ERICH6 LSM4 NUDT16L1 ZDHHC15 BCL2L10 ARHGEF26 APOL6 DOK1 TRAPPC1 GPX2 U2AF1L4 SLC71A1 PAX8-AS1 AMIGO3 RPL35A
DCAKD DENND6B EFHC1 CEP19 SNX8 SAR1A BHMT2 IFT70A TAF9 GTF2A2 GPR19 GPC6 PIANP PPIB CLPP NMB CHI3L2 TUBB7P PLEKHA4 STX17-AS1 PARN TMEM126B GAR1 NDUFAF3 SLX9
RABAC1 MRPL9 DNAH7 CHCHD10 WDR74 GNMT F8A1 SFXN4 EMC4 APOM LOC646999 NTF4 BCKDHA ERICH2 KYNU GSTM2 SCML4 DHRS4-AS1 AVP TRAPPC5 TMEM67 ZDHHC8BP SFRP4 SCCPDH PRAF2
NME9 LRRC61 CLU RAB3IL1 FAM219B MEDAG PDIA6 FHAD1 GNG8 LOC150519 APOBEC3F MS4A6A SNHG32 UBA52 RND2 COMMD10 DENND2A POGLUT1 CCNH MAP7D3 IMMP2L TMEM60 DOCK11 ZNF280C DZIP3
LCN12 TTC32 BCKDK ARFIP2 TMEM230 FNDC3A SEC11C CZIB RAB32 LRRIQ1 SLX1A MRPS11 TXNL4A MORF4L1 LGMN GNL1 GSTK1 SCAMP3 HSPE1 AZI2 TMEM176B ICAM1 METRN IDNK SMARCA1
LYPLA2P1 EFCAB7 CARHSP1 SCPEP1 FAM76A RBM18 SSTR1 APOBEC3G VWCE TM2D2 SMIM12 SLC25A21-AS1 PDCD5 RPS18 GALNT3 NUDT6 BCL3 MS4A4A GBA1 JTB CPQ PPIL3 GALK1 DIAPH3 DYNLT2B
TAP1 HMGN5 SSR4P1 BRF2 ADGRD1 GALP CEP162 EEF2KMT SNRPG TEX261 EIF4A1P4 ANGPTL1 C11orf97 JPT1 PTGR1 CHIC2 RPS14 RNASEH2C SLC9A6 LXN PABPC1L2B NBN ZNF214 NUFIP1 GTF2F2
NBR2 PPIL6 CLN5 LAMA2 RCL1 KRTDAP MRPS33 KLF5 COMTD1 NIPA2 EIF1AD CCDC117 SPATA24 HACL2 PTBP2 IQGAP2 FABP1 PCSK4 FGF2 IQCH TMEM14A SCN11A PRKD1 ANTXR2 LOXL3
SMARCAL1 CNGA3 THADA ZFR2 NDUFB6 EMD NBDY PRKAG1 VCL POTEI CD5 SLC71A2 PJVK STK25 ROPN1B NKAP
